Organism: Homo sapiens
Source: miEAA, NPInter mature

microRNAs (87):
hsa-miR-18a-3p, hsa-miR-148a-3p, hsa-miR-130a-3p, hsa-miR-423-3p, hsa-miR-655-3p, hsa-miR-17-3p, hsa-miR-381-3p, hsa-miR-372-3p, hsa-miR-181c-3p, hsa-miR-5590-3p, hsa-miR-1229-3p, hsa-miR-23b-3p, hsa-miR-30c-1-3p, hsa-miR-539-3p, hsa-miR-19b-1-5p, hsa-miR-3666, hsa-miR-520e-3p, hsa-miR-21-3p, hsa-miR-520f-3p, hsa-miR-300, hsa-miR-29b-2-5p, hsa-miR-19a-3p, hsa-miR-520c-3p, hsa-miR-370-3p, hsa-miR-615-3p,
hsa-miR-329-3p, hsa-miR-4262, hsa-miR-29a-3p, hsa-miR-20a-3p, hsa-miR-4295, hsa-miR-200a-3p, hsa-miR-30b-3p, hsa-miR-302a-3p, hsa-miR-30e-3p, hsa-miR-181b-5p, hsa-miR-526b-3p, hsa-miR-125b-5p, hsa-miR-454-3p, hsa-miR-106a-3p, hsa-miR-106b-3p, hsa-miR-181d-5p, hsa-miR-142-3p, hsa-miR-3129-5p, hsa-miR-18b-5p, hsa-miR-1251-5p, hsa-miR-302e, hsa-miR-519d-3p, hsa-miR-374c-5p, hsa-miR-379-3p, hsa-miR-744-3p,
hsa-miR-101-3p, hsa-miR-520b-3p, hsa-miR-520a-5p, hsa-miR-302b-3p, hsa-miR-29c-3p, hsa-miR-3529-5p, hsa-miR-196b-3p, hsa-miR-373-3p, hsa-miR-144-3p, hsa-miR-30a-3p, hsa-miR-141-3p, hsa-miR-26a-2-3p, hsa-miR-301a-3p, hsa-miR-130b-3p, hsa-miR-362-3p, hsa-miR-338-3p, hsa-miR-124-3p, hsa-miR-152-3p, hsa-miR-223-3p, hsa-miR-30d-3p, hsa-miR-543, hsa-miR-20b-3p, hsa-miR-4735-3p, hsa-miR-520d-5p, hsa-miR-10b-3p,
hsa-miR-3184-5p, hsa-miR-18b-3p, hsa-miR-184, hsa-miR-301b-3p, hsa-miR-93-3p, hsa-miR-103a-2-5p, hsa-miR-4458, hsa-miR-369-3p, hsa-miR-148b-3p, hsa-miR-181a-3p, hsa-miR-302d-3p, hsa-miR-31-5p

microRNA set: TNRC6B
